IL22 (Homo sapiens): relations recorded in curated interaction databases

IL22 interacts with IL10RB (IntAct/DIP/BioGRID/HPRD) [PMID 10875937, 12513909, 20462497]; IL22RA1 (IntAct/DIP/BioGRID/HPRD) [PMID 10875937, 11035029, 12513909, 18599299, 18675809, 20462497]; IL22RA2 (IntAct/DIP/BioGRID/HPRD) [PMID 11390453, 18599299, 19285080]; MAFF (IntAct) [PMID 33179750]; MAFG (IntAct) [PMID 33179750]; NR3C1 (BioGRID) [PMID 31182584]; S100P (BioGRID) [PMID 36233301]; TFAP2A (IntAct) [PMID 33179750]; TFAP2B (IntAct) [PMID 33179750].